Cell type: Late GABAergic neuron, Brain
Species: Mus musculus
Database: CellMarker 2.0
Papers: Molecular Fingerprint and Developmental Regulation of the Tegmental GABAergic and Glutamatergic Neurons Derived from the Anterior Hindbrain. Cell reports 2020 (PMID 33053343)
Tissue: Brain
Condition: normal

Marker genes (4):
- Otx1 (orthodenticle homeobox 1): experiment (PMID 33053343)
- Sall3 (spalt like transcription factor 3): experiment (PMID 33053343)
- Sox14 (SRY (sex determining region Y)-box 14): experiment (PMID 33053343)
- Zfpm2 (zinc finger protein, multitype 2): experiment (PMID 33053343)
